Organism: Bos taurus
Source: Gene Ontology annotations
Aspect: biological process
Evidence codes: ISS sequence or structural similarity

Genes annotated directly (3):
- RFC3 (replication factor C subunit 3): involved in, ISS
- CHTF8 (chromosome transmission fidelity factor 8): involved in, ISS
- RFC2 (replication factor C subunit 2): involved in, ISS

GO term: positive regulation of DNA-directed DNA polymerase activity
Any process that activates or increases the frequency, rate or extent of DNA-directed DNA polymerase activity.
Identifier: GO:1900264
Synonyms: activation of deoxynucleoside-triphosphate:DNA deoxynucleotidyltransferase (DNA-directed) activity; activation of deoxyribonucleic acid duplicase activity; activation of deoxyribonucleic duplicase activity; activation of DNA duplicase activity; activation of DNA nucleotidyltransferase (DNA-directed) activity; activation of DNA replicase activity
Parent terms: is a positive regulation of catalytic activity; is a regulation of transferase activity; is a positive regulation of DNA biosynthetic process
